NFATC1 (nuclear factor of activated T cells 1) (part 5 of 5)
Homo sapiens, GTRD 20.06

Method: at least one ChIP-seq meta-cluster of the factor in the promoter, -1000 to +100 bp from the transcription start site

Bound genes, continued:
SEPHS1 SEPSECS SEPTIN1 SEPTIN11 SEPTIN2 SEPTIN5 SEPTIN7 SEPTIN7-DT SEPTIN7P13 SEPTIN7P2 SEPTIN7P9 SEPTIN8 SEPTIN9 SERAC1 SERBP1 SERF2 SERGEF SERHL2 SERINC1 SERINC2 SERINC3 SERINC4 SERINC5 SERP1 SERPINB10
SERPINB11 SERPINB6 SERPINB8 SERPINB9 SERPINE1 SERPINH1 SERPINI1 SERTAD1 SERTAD2 SERTAD3 SESN1 SESN2 SESN3 SESTD1 SET SETBP1 SETD1B SETD2 SETD3 SETD4 SETD5 SETD6 SETD9 SETDB1 SETDB2
SETMAR SETX SEZ6 SEZ6L2 SF1 SF3A1 SF3A2 SF3A3 SF3B1 SF3B2 SF3B3 SF3B4 SF3B5 SF3B6 SFI1 SFPQ SFR1 SFSWAP SFT2D1 SFT2D2 SFT2D3 SFXN1 SFXN2 SFXN3 SFXN4
SFXN5 SGCB SGCE SGF29 SGIP1 SGK1 SGK3 SGMS1 SGMS2 SGO1 SGO2 SGPL1 SGPP1 SGSM2 SGSM3 SGTA SGTB SH2B1 SH2B2 SH2D2A SH2D3A SH2D3C SH2D5 SH2D6 SH2D7
SH3BGR SH3BGRL SH3BGRL2 SH3BGRL3 SH3BP2 SH3BP4 SH3BP5 SH3BP5L SH3D19 SH3GL1 SH3GLB1 SH3KBP1 SH3PXD2A SH3RF1 SH3RF3 SH3TC1 SH3TC2-DT SH3YL1 SHANK2 SHARPIN SHB SHBG SHC1 SHC4 SHE
SHF SHFL SHISA2 SHISA4 SHISA5 SHKBP1 SHLD1 SHLD2 SHLD3 SHMT1 SHMT2 SHOC2 SHPK SHPRH SHQ1 SHROOM1 SHROOM4 SIAH1 SIAH2 SIDT2 SIGIRR SIGLEC6 SIGMAR1 SIK2 SIK3
SIKE1 SIL1 SIMC1 SIN3A SIN3B SINHCAF SIPA1 SIPA1L1 SIPA1L3 SIRAL1 SIRAL2 SIRPA SIRPG SIRT1 SIRT2 SIRT3 SIRT4 SIRT5 SIRT6 SIRT7 SIVA1 SIX4 SIX5 SKA1 SKA2
SKA3 SKAP2 SKI SKIC2 SKIC3 SKIC8 SKIDA1 SKIL SKP1 SKP2 SLAIN1 SLAIN2 SLBP SLC10A3 SLC10A7 SLC11A2 SLC12A2 SLC12A2-DT SLC12A4 SLC12A6 SLC12A9 SLC12A9-AS1 SLC14A1 SLC15A4 SLC16A1
SLC16A10 SLC16A11 SLC16A13 SLC16A2 SLC16A3 SLC16A4 SLC16A5 SLC16A6 SLC16A7 SLC17A5 SLC17A7 SLC17A9 SLC18B1 SLC19A1 SLC19A2 SLC1A1 SLC1A4 SLC1A5 SLC20A1 SLC20A2 SLC22A17 SLC22A2 SLC22A23 SLC22A5 SLC22A8
SLC24A1 SLC24A4 SLC25A1 SLC25A11 SLC25A12 SLC25A13 SLC25A15 SLC25A16 SLC25A17 SLC25A19 SLC25A20 SLC25A21 SLC25A22 SLC25A23 SLC25A24 SLC25A25 SLC25A26 SLC25A27 SLC25A28 SLC25A29 SLC25A3 SLC25A30 SLC25A32 SLC25A33 SLC25A35
SLC25A36 SLC25A37 SLC25A38 SLC25A39 SLC25A4 SLC25A40 SLC25A42 SLC25A43 SLC25A44 SLC25A45 SLC25A46 SLC25A5 SLC25A5-AS1 SLC25A51 SLC25A53 SLC25A6 SLC26A11 SLC26A2 SLC26A6 SLC27A1 SLC27A3 SLC27A4 SLC27A5 SLC27A6 SLC28A2-AS1
SLC29A1 SLC2A1 SLC2A1-DT SLC2A10 SLC2A11 SLC2A12 SLC2A13 SLC2A3 SLC2A4RG SLC2A5 SLC2A6 SLC2A8 SLC2A9 SLC2A9-AS1 SLC30A1 SLC30A3 SLC30A4 SLC30A5 SLC30A6 SLC30A6-DT SLC30A7 SLC30A9 SLC31A1 SLC31A2 SLC33A1
SLC33A2 SLC35A1 SLC35A2 SLC35A3 SLC35A4 SLC35A5 SLC35B1 SLC35B3 SLC35B4 SLC35C1 SLC35D1 SLC35D2 SLC35D4 SLC35E1 SLC35E2B SLC35E3 SLC35E4 SLC35F2 SLC35F5 SLC35F6 SLC35G1 SLC35G2 SLC35H1 SLC36A1 SLC36A4
SLC37A1 SLC37A3 SLC37A4 SLC38A1 SLC38A10 SLC38A12 SLC38A2 SLC38A2-AS1 SLC38A4-AS1 SLC38A6 SLC38A7 SLC38A8 SLC38A9 SLC39A1 SLC39A10 SLC39A11 SLC39A13 SLC39A13-AS1 SLC39A14 SLC39A3 SLC39A6 SLC39A7 SLC39A8 SLC39A9 SLC3A2
SLC41A1 SLC41A2 SLC41A3-AS1 SLC43A1 SLC43A2 SLC43A3 SLC44A1 SLC44A2 SLC44A3 SLC44A3-AS1 SLC45A3 SLC45A4 SLC46A3 SLC48A1 SLC49A4 SLC4A11 SLC4A1AP SLC4A2 SLC4A4 SLC4A7 SLC4A8 SLC50A1 SLC51A SLC52A2 SLC5A2
SLC5A3 SLC5A6 SLC5A9 SLC60A2 SLC60A2-DT SLC60A2P1 SLC61A1 SLC66A1 SLC66A1LP SLC66A2 SLC66A2P2 SLC66A3 SLC67A1 SLC67A2 SLC6A12 SLC6A13 SLC6A6 SLC6A8 SLC71A1 SLC71A2 SLC71A3P SLC75A1 SLC7A1 SLC7A11 SLC7A2
SLC7A4 SLC7A5 SLC7A5P1 SLC7A6 SLC7A6OS SLC7A7 SLC7A8 SLC8B1 SLC9A1 SLC9A3-OT1 SLC9A5 SLC9A6 SLC9A8 SLC9B1 SLC9B2 SLC9D1 SLCO1A2 SLCO4A1 SLF1 SLF2 SLFN11 SLFN12 SLFN12L SLFN13 SLFN5
SLFNL1 SLFNL1-AS1 SLIRP SLIRP-OT1 SLIT2 SLK SLMAP SLTM SLU7 SLX4 SLX4IP SLX9 SMAD1 SMAD1-AS2 SMAD2 SMAD3 SMAD4 SMAD5 SMAD6 SMAGP SMAP1 SMAP2 SMARCA1 SMARCA2 SMARCA4
SMARCA5 SMARCAD1 SMARCAD1-DT SMARCAL1 SMARCB1 SMARCC1 SMARCC2 SMARCD1 SMARCD2 SMARCD3 SMARCE1 SMC1A SMC1B SMC2 SMC3 SMC4 SMC5 SMC6 SMCHD1 SMCO4 SMCR8 SMDT1 SMG1 SMG1P1 SMG1P3
SMG1P5 SMG5 SMG6 SMG7 SMG7-AS1 SMG8 SMG9 SMIM1 SMIM12 SMIM13 SMIM14 SMIM14-DT SMIM15 SMIM19 SMIM2-AS1 SMIM20 SMIM26 SMIM29 SMIM29-AS1 SMIM30 SMIM7 SMNDC1 SMO SMOX SMPD1
SMPD2 SMPD3 SMPD4 SMPD4BP SMPDL3A SMPDL3B SMS SMTN SMU1 SMUG1 SMURF1 SMURF2 SMYD2 SMYD3 SMYD5 SNAI1 SNAI2 SNAI3 SNAI3-AS1 SNAP23 SNAP29 SNAP47 SNAPC1 SNAPC2 SNAPC3
SNAPC4 SNAPC5 SNAPIN SNCA SNCAIP SNCG SND1 SNED1 SNF8 SNHG1 SNHG10 SNHG11 SNHG12 SNHG15 SNHG16 SNHG17 SNHG19 SNHG20 SNHG21 SNHG25 SNHG29 SNHG3 SNHG31 SNHG32 SNHG33
SNHG4 SNHG5 SNHG7 SNHG8 SNIP1 SNN SNORA13 SNORA14B SNORA16A SNORA17A SNORA18 SNORA21 SNORA24 SNORA26 SNORA44 SNORA50C SNORA57 SNORA67 SNORA71E SNORA78 SNORA7A SNORA8 SNORA80B SNORA9 SNORC
SNORD101 SNORD104 SNORD105 SNORD110 SNORD114-15 SNORD115-18 SNORD116-1 SNORD116-14 SNORD12C SNORD14B SNORD15A SNORD17 SNORD1C SNORD25 SNORD26 SNORD27 SNORD28 SNORD30 SNORD35B SNORD38A SNORD38B SNORD3D SNORD42B SNORD43 SNORD45C
SNORD46 SNORD48 SNORD49A SNORD5 SNORD50B SNORD54 SNORD55 SNORD58B SNORD59A SNORD60 SNORD61 SNORD71 SNORD84 SNORD95 SNORD99 SNPH SNRK SNRNP200 SNRNP25 SNRNP27 SNRNP35 SNRNP40 SNRNP48 SNRNP70 SNRPA
SNRPA1 SNRPA1-DT SNRPB SNRPB2 SNRPC SNRPD1 SNRPD2 SNRPD3 SNRPE SNRPF SNRPF-DT SNRPG SNRPN SNTB2 SNU13 SNUPN SNURF SNW1 SNX1 SNX10 SNX10-AS1 SNX11 SNX12 SNX13 SNX14
SNX15 SNX16 SNX17 SNX18 SNX2 SNX21 SNX22 SNX24 SNX25 SNX27 SNX29 SNX3 SNX30 SNX30-DT SNX32 SNX4 SNX5 SNX6 SNX7 SNX8 SOAT1 SOBP SOCS1 SOCS2 SOCS3
SOCS3-DT SOCS4 SOCS5 SOCS6 SOCS7 SOD1 SOD2 SON SORBS1 SORBS2 SORBS2-AS1 SORBS3 SORD SORT1 SOS1 SOS2 SOX12 SOX13 SOX17 SOX18 SOX2-OT SOX6 SOX7 SOX8 SP1
SP100 SP110 SP140L SP2 SP3 SP4 SP7 SP8 SPA17 SPAAR SPACA5 SPACA6 SPACA9 SPAG1 SPAG16 SPAG17 SPAG4 SPAG5 SPAG7 SPAG9 SPARC SPART SPART-AS1 SPAST SPATA1
SPATA13 SPATA17 SPATA2 SPATA20 SPATA24 SPATA2L SPATA33 SPATA4 SPATA6 SPATA6L SPATA7 SPATC1L SPATS2 SPATS2L SPC24 SPC25 SPCS1 SPCS2 SPCS3 SPCS3-AS1 SPDL1 SPDYC SPECC1L SPECC1L-ADORA2A SPEF1
SPEF2 SPEN SPG11 SPG21 SPHK1 SPHK2 SPICE1 SPIDR SPIN1 SPIN2B SPIN3 SPINDOC SPINK1 SPIRE1 SPIRE2 SPMAP2L SPMIP4 SPN SPNS1 SPNS2 SPOCD1 SPOCK1 SPOCK2 SPOP SPOPL
SPOUT1 SPPL2A SPPL2B SPPL3 SPR SPRED1 SPRED2 SPRED3 SPRING1 SPRTN SPRY1 SPRY2 SPRY4 SPRYD3 SPRYD4 SPRYD7 SPSB1 SPSB3 SPTAN1 SPTBN1 SPTBN2 SPTBN4 SPTLC1 SPTLC2 SPTSSA
SPTY2D1 SQLE SQLE-DT SQSTM1 SRA1 SRBD1 SRC SRCAP SRCAP-AS1 SRD5A1 SRD5A3 SRD5A3-AS1 SREBF1 SREBF2 SREK1 SREK1IP1 SRF SRFBP1 SRGAP1 SRGAP2 SRGAP2C SRGAP3 SRGN SRI SRM
SRP14 SRP14-DT SRP54 SRP68 SRP72 SRP9 SRPK1 SRPK2 SRPK3 SRPRA SRPRB SRPX SRPX2 SRR SRRD SRRM1 SRRM2 SRRM2-AS1 SRRM3 SRRM5 SRRT SRSF1 SRSF10 SRSF11 SRSF2
SRSF3 SRSF4 SRSF5 SRSF6 SRSF7 SRSF8 SRSF9 SRXN1 SS18 SS18L1 SS18L2 SSB SSBP1 SSBP2 SSBP3 SSBP4 SSC4D SSC5D SSH1 SSH2 SSH3 SSNA1 SSPOP SSR1 SSR2
SSR3 SSR4 SSR4P1 SSRP1 SSU72 SSU72-AS1 SSUH2 SSX2IP ST13 ST20-MTHFS ST3GAL1 ST3GAL2 ST3GAL3 ST3GAL4 ST3GAL5 ST3GAL6 ST6GAL1 ST6GALNAC3 ST6GALNAC4 ST6GALNAC6 ST7-AS1 ST7-OT4 ST7L ST8SIA4 STAB1
STAG1 STAG1-DT STAG2 STAG3 STAG3L1 STAG3L3 STAG3L4 STAG3L5P STAM-DT STAM2 STAMBP STAP1 STAP2 STARD10 STARD13 STARD3 STARD3NL STARD4 STARD5 STARD6 STARD7 STARD8 STARD9 STAT1 STAT2
STAT3 STAT4-AS1 STAT5A STAT5B STAT6 STAU1 STAU2 STC2 STEAP1 STEAP1B-AS1 STEAP2 STEAP2-AS1 STEAP3 STEEP1 STIL STIM1 STIM2 STIM2-AS1 STIMATE STIMATE-MUSTN1 STING1 STIP1 STK10 STK11 STK11IP
STK16 STK17A STK17B STK24 STK25 STK26 STK3 STK32C STK35 STK36 STK38 STK38L STK4 STK4-DT STK40 STMN1 STMN3 STMP1 STN1 STOM STOML1 STOML2 STOX2 STPG1 STPG2
STRADA STRADB STRAP STRBP STRIP1 STRIP2 STRN STRN3 STRN4 STT3A STT3A-AS1 STT3B STUB1 STUB1-DT STX10 STX11 STX12 STX16 STX16-NPEPL1 STX17 STX18 STX18-AS1 STX1B STX3 STX4
STX5 STX5-DT STX7 STX8 STXBP1 STXBP2 STXBP3 STXBP4 STXBP5 STXBP5-AS1 STYK1 STYX STYXL1 STYXL2 SUB1 SUCLA2 SUCLA2-AS1 SUCLG1 SUCLG2 SUCLG2-DT SUCO SUFU SUGCT SUGP1 SUGP2
SUGT1 SUGT1-DT SUGT1P1 SUGT1P3 SUGT1P4-STRA6LP SUGT1P4-STRA6LP-CCDC180 SULF2 SULT1B1 SULT1C4 SULT2B1 SULT6B1 SUMF2 SUMO1 SUMO2 SUMO3 SUN1 SUN2 SUOX SUPT16H SUPT20H SUPT20HL1 SUPT3H SUPT4H1 SUPT5H SUPT6H
SUPT7L SUPV3L1 SURF1 SURF2 SURF4 SURF6 SUSD1 SUSD5 SUSD6 SUV39H1 SUV39H2 SUZ12 SV2B SVBP SVEP1 SVIL SVIL-AS1 SVIP SVOPL SWAP70 SWI5 SWT1 SYAP1 SYCE1L SYCE2
SYDE1 SYDE2 SYF2 SYMPK SYN2 SYNC SYNCRIP SYNE1 SYNE2 SYNE4 SYNGAP1 SYNGR2 SYNGR4 SYNJ1 SYNJ2 SYNJ2BP SYNJ2BP-COX16 SYNM SYNPO SYNRG SYP SYPL1 SYS1 SYS1-DBNDD2 SYT1
SYT12 SYT5 SYT9-AS1 SYTL4 SYVN1 SZRD1 SZT2 TAB1 TAB2 TAB3 TAC1 TAC4 TACC1 TACC2 TACC3 TACO1 TADA1 TADA2A TADA2B TADA3 TAF1 TAF10 TAF11 TAF12 TAF13
TAF15 TAF1A TAF1A-AS1 TAF1B TAF1C TAF1D TAF2 TAF3 TAF4 TAF4B TAF5 TAF5L TAF6 TAF6L TAF7 TAF8 TAF9 TAF9B TAFA2 TAFAZZIN TAGAP TAGAP-AS1 TAGLN2 TAL1 TALDO1
TAMALIN TAMM41 TANC1 TANGO2 TANGO6 TANK TAOK1 TAOK2 TAOK3 TAP2 TAPBP TAPBPL TAPT1 TARBP1 TARBP2 TARDBP TARS1 TARS2 TARS3 TAS1R1 TASL TASOR2 TASP1 TAT-AS1 TATDN1
TATDN2 TATDN3 TAX1BP1 TBATA TBC1D1 TBC1D10A TBC1D10B TBC1D12 TBC1D13 TBC1D14 TBC1D15 TBC1D16 TBC1D17 TBC1D19 TBC1D2 TBC1D20 TBC1D22A TBC1D23 TBC1D24 TBC1D31 TBC1D32 TBC1D3B TBC1D4 TBC1D5 TBC1D8
TBC1D8-AS1 TBC1D8B TBC1D9 TBCA TBCB TBCC TBCCD1 TBCD TBCEL TBCK TBK1 TBKBP1 TBL1XR1 TBL2 TBL3 TBP TBPL1 TBX1 TBX15 TBX18 TBX3 TBX4 TBXA2R TCAF1 TCAIM
TCEA1 TCEA2 TCEAL1 TCEAL4 TCEAL9 TCEANC TCEANC2 TCERG1 TCF12 TCF25 TCF3 TCF4 TCF7 TCF7L1 TCF7L2 TCHP TCIM TCIRG1 TCOF1 TCP1 TCP11L1 TCP11L2 TCTA TCTN1 TCTN2
TCTN3 TDG TDP1 TDP2 TDRD10 TDRD12 TDRD3 TDRD9 TDRKH TDRKH-AS1 TDRP TEAD1 TEAD2 TEAD4 TECPR1 TECPR2 TECR TEDC1 TEDC2 TEF TEFM TEK TEKT1 TEKTIP1 Telomerase-vert
TEN1 TEN1-CDK3 TENM4 TENT2 TENT4A TENT4B TENT5A TENT5C TENT5C-DT TEP1 TEPSIN TERC TERF1 TERF2 TESC TESK2 TESPA1 TET2 TET3 TEX10 TEX14 TEX2 TEX261 TEX264 TEX30
TEX38 TEX55 TEX9 TFAM TFAP2A TFAP4 TFB1M TFB2M TFCP2 TFDP1 TFDP2 TFEB TFEC TFG TFIP11 TFIP11-DT TFPI TFPI2 TFPT TFRC TG TGDS TGFB1 TGFB1I1 TGFB2
TGFB3 TGFBI TGFBR1 TGFBR2 TGFBR3 TGIF1 TGIF2 TGILR TGOLN2 TGS1 TH2LCRR THADA THAP1 THAP10 THAP11 THAP12 THAP2 THAP4 THAP5 THAP8 THAP9 THAP9-AS1 THBD THBS1 THBS2
THBS3 THBS3-AS1 THBS4 THEM4 THEM6 THG1L THNSL1 THOC1 THOC2 THOC3 THOC5 THOC6 THOC7 THOP1 THRA THRAP3 THSD1 THSD4 THSD4-AS1 THTPA THUMPD1 THUMPD2 THUMPD3 THUMPD3-AS1 THYN1
TIA1 TIAL1 TIAM2 TICAM1 TICRR TIE1 TIFA TIGAR TIGD1 TIGD2 TIGD4 TIGD5 TIGD6 TIGD7 TIMCC TIMELESS TIMM10 TIMM10B TIMM13 TIMM17A TIMM17B TIMM21 TIMM22 TIMM23 TIMM23B
TIMM29 TIMM44 TIMM50 TIMM8A TIMM8B TIMM9 TIMMDC1 TIMP1 TIMP2 TINAGL1 TINF2 TIPARP TIPE1 TIPE3 TIPIN TIPRL TIRAP TIRAP-AS1 TJAP1 TJP1 TJP2 TK1 TK2 TKFC TKT
TLCD1 TLCD3A TLCD3B TLE1 TLE1-DT TLE2 TLE3 TLE4 TLE5 TLK1 TLK2 TLL2 TLN1 TLN2 TLNRD1 TLR1 TLR6 TM2D1 TM2D2 TM2D3 TM4SF1 TM4SF1-AS1 TM4SF18 TM4SF19-AS1 TM7SF2
TM7SF3 TM9SF1 TM9SF2 TM9SF3 TM9SF4 TMA16 TMA7 TMBIM1 TMBIM4 TMBIM6 TMC1 TMC4 TMC6 TMC7 TMCC1 TMCC1-DT TMCC2 TMCC3 TMCO1 TMCO4 TMCO6 TMED1 TMED10 TMED2 TMED4
TMED5 TMED7 TMED7-TICAM2 TMED8 TMED9 TMEM100 TMEM101 TMEM102 TMEM106A TMEM106B TMEM106C TMEM109 TMEM109-DT TMEM11 TMEM11-DT TMEM114 TMEM115 TMEM116 TMEM117 TMEM120A TMEM120B TMEM121 TMEM123 TMEM123-DT TMEM126A
TMEM126B TMEM127 TMEM128 TMEM129 TMEM131 TMEM131L TMEM132A TMEM134 TMEM135 TMEM138 TMEM141 TMEM143 TMEM144 TMEM147-AS1 TMEM14A TMEM14B TMEM14B-DT TMEM14C TMEM150A TMEM154 TMEM160 TMEM161A TMEM161B TMEM161B-DT TMEM164
TMEM165 TMEM167A TMEM167B TMEM167B-DT TMEM168 TMEM169 TMEM17 TMEM170A TMEM175 TMEM177 TMEM179 TMEM179B TMEM18 TMEM182 TMEM183A TMEM184B TMEM184B-AS1 TMEM184C TMEM185A TMEM185B TMEM186 TMEM187 TMEM192 TMEM198B TMEM200B
TMEM203 TMEM204 TMEM205 TMEM208 TMEM209 TMEM214 TMEM216 TMEM217 TMEM218 TMEM219 TMEM220 TMEM220-AS1 TMEM223 TMEM230 TMEM231 TMEM232 TMEM234 TMEM237 TMEM240 TMEM242 TMEM243 TMEM245 TMEM248 TMEM25 TMEM250
TMEM253 TMEM255B TMEM256 TMEM258 TMEM259 TMEM260 TMEM263 TMEM263-DT TMEM266-AS1 TMEM267 TMEM268 TMEM273 TMEM277P TMEM30A-DT TMEM33 TMEM35B TMEM38A TMEM39A TMEM39B TMEM41A TMEM41B TMEM42 TMEM43 TMEM44 TMEM45A
TMEM47 TMEM50A TMEM50B TMEM51 TMEM51-AS1 TMEM53 TMEM59 TMEM62 TMEM63A TMEM63B TMEM64 TMEM65 TMEM67 TMEM68 TMEM69 TMEM70 TMEM71 TMEM72-AS1 TMEM79 TMEM80 TMEM87A TMEM87B TMEM88 TMEM8B TMEM9
TMEM91 TMEM94 TMEM97 TMEM98 TMEM9B TMF1 TMLHE TMOD3 TMPO TMPOP2 TMPPE TMPRSS3 TMPRSS4 TMSB10 TMSB15B TMSB4X TMSB4XP4 TMT1A TMTC2 TMTC3 TMTC4 TMUB1 TMUB2 TMX1 TMX2
TMX2-CTNND1 TMX3 TMX4 TNC TNF TNFAIP1 TNFAIP2 TNFAIP3 TNFAIP8 TNFRSF10A TNFRSF10A-DT TNFRSF10B TNFRSF10C TNFRSF10D TNFRSF14 TNFRSF17 TNFRSF19 TNFRSF1A TNFRSF1B TNFRSF21 TNFRSF6B TNFRSF8 TNFRSF9 TNFSF10 TNFSF12
TNFSF12-TNFSF13 TNFSF13 TNFSF14 TNFSF18 TNFSF4 TNFSF9 TNIK TNIP1 TNIP2 TNIP3 TNK1 TNK2 TNKS TNKS2 TNKS2-DT TNNC2 TNPO1 TNPO2 TNPO3 TNRC18 TNRC6A TNRC6B TNRC6C TNS1 TNS1-AS1
TNS2 TNS2-AS1 TNS3 TNS4 TOB1 TOB1-AS1 TOB2 TOE1 TOGARAM1 TOLLIP TOM1 TOM1L2 TOMM22 TOMM34 TOMM40 TOMM40L TOMM5 TOMM6 TOMM7 TONSL TOP1 TOP1MT TOP2A TOP2B TOP3A
TOP3B TOP6BL TOPBP1 TOPORS TOR1A TOR1AIP1 TOR1AIP2 TOR1B TOR2A TOR3A TOR4A TOX TOX-DT TOX2 TOX4 TP53 TP53BP1 TP53BP2 TP53I11 TP53I13 TP53I3 TP53INP1 TP53INP2 TP53RK TP53TG1
TPBG TPCN1 TPCN2 TPD52L2 TPGS1 TPGS2 TPI1 TPI1P2 TPK1 TPM1 TPM2 TPM3 TPM3P9 TPM4 TPMT TPP1 TPP2 TPPP3 TPR TPRA1 TPRG1L TPRKB TPRN TPST1 TPST2
TPT1 TPX2 TRA2A TRA2B TRABD TRABD-AS1 TRAC TRADD TRAF2 TRAF3 TRAF3IP2 TRAF3IP2-AS1 TRAF4 TRAF5 TRAF6 TRAF7 TRAFD1 TRAIP TRAJ10 TRAJ28 TRAJ51 TRAJ61 TRAJ7 TRAK1 TRAK2
TRAM1 TRAM1L1 TRAM2 TRAM2-AS1 TRAP1 TRAPPC1 TRAPPC10 TRAPPC11 TRAPPC12 TRAPPC13 TRAPPC14 TRAPPC2 TRAPPC2B TRAPPC2L TRAPPC3 TRAPPC4 TRAPPC5 TRAPPC6A TRAPPC6B TRAPPC8 TRAPPC9 TRAV13-2 TRAV26-1 TRAV33 TRAV34
TRBV12-3 TRBV21-1 TRCR1 TRDMT1 TRERF1 TREX1 TRIAP1 TRIB1 TRIB2 TRIB3 TRIM11 TRIM13 TRIM14 TRIM16 TRIM16L TRIM17 TRIM2 TRIM21 TRIM22 TRIM23 TRIM24 TRIM25 TRIM26 TRIM27 TRIM28
TRIM3 TRIM32 TRIM33 TRIM34 TRIM35 TRIM36 TRIM37 TRIM38 TRIM39 TRIM4 TRIM41 TRIM44 TRIM46 TRIM47 TRIM5 TRIM52 TRIM56 TRIM59 TRIM59-IFT80 TRIM62 TRIM65 TRIM66 TRIM68 TRIM69 TRIM7
TRIM8 TRIO TRIOBP TRIP10 TRIP11 TRIP12 TRIP13 TRIP4 TRIP6 TRIQK TRIR TRIT1 TRMO TRMT1 TRMT10A TRMT10B TRMT10C TRMT11 TRMT112 TRMT13 TRMT1L TRMT2A TRMT44 TRMT5 TRMT6
TRMT61B TRMU TRNAU1AP TRNP1 TRNT1 TRO TROAP TRPC1 TRPC4AP TRPM7 TRPS1 TRPT1 TRPV2 TRPV4 TRRAP TRUB1 TSACC TSC1 TSC2 TSC22D1 TSC22D1-AS1 TSC22D2 TSC22D3 TSC22D4 TSEN15
TSEN2 TSEN34 TSEN54 TSFM TSG101 TSGA10 TSHR TSHZ1 TSHZ2 TSKU TSKU-AS1 TSLIG1 TSLIG3B TSLIG3C TSN TSNARE1 TSNAX TSNAX-DISC1 TSNAX-DT TSNAXIP1 TSPAN10 TSPAN12 TSPAN14 TSPAN17 TSPAN31
TSPAN32 TSPAN4 TSPAN5 TSPAN6 TSPAN7 TSPAN9 TSPO TSPOAP1 TSPOAP1-AS1 TSPY26P TSPYL1 TSPYL2 TSPYL4 TSPYL5 TSR1 TSR2 TSR3 TSSC4 TSSK3 TSSK6 TST TSTD1 TSTD2 TSTD3 TTBK2
TTC1 TTC12 TTC12-DT TTC13 TTC14 TTC14-DT TTC16 TTC17 TTC19 TTC21A TTC21B TTC23 TTC23L TTC23L-AS1 TTC28 TTC28-AS1 TTC3 TTC31 TTC32 TTC33 TTC36-AS1 TTC38 TTC39A TTC39B TTC39C
TTC4 TTC41P TTC5 TTC7A TTC8 TTC9C TTF1 TTF2 TTI1 TTI2 TTK TTLL1 TTLL11 TTLL12 TTLL13 TTLL3 TTLL4 TTLL5 TTLL7 TTLL9 TTPAL TTYH2 TTYH3 TUBA1A TUBA1B
TUBA1C TUBA3FP TUBA4A TUBAP11 TUBB TUBB2A TUBB3 TUBB4B TUBB6 TUBB8P1 TUBD1 TUBE1 TUBG1 TUBG2 TUBGCP2 TUBGCP3 TUBGCP4 TUBGCP5 TUBGCP6 TUFT1 TULP3 TULP4 TUSC1 TUSC2 TUT1
TUT4 TUT7 TVP23A TVP23B TVP23C TVP23C-CDRT4 TVP23CP1 TWF1 TWF2 TWF2-DT TWIST2 TWNK TWSG1 TWSG1-DT TXK TXLNA TXLNB TXLNG TXN TXN2 TXNDC11 TXNDC12 TXNDC15 TXNDC16 TXNDC17
TXNDC5 TXNDC9 TXNIP TXNL1 TXNL4A TXNL4B TXNRD1 TXNRD1-AS1 TXNRD2 TXNRD3 TYK2 TYMP TYMS TYSND1 TYW1 TYW1B TYW2 TYW3 TYW5 TZMP1 U2AF2 U2SURP U2SURP-AS1 UACA UAP1
UAP1L1 UBA1 UBA2 UBA3 UBA5 UBA52 UBA6 UBA6-DT UBA7 UBAC2 UBAC2-AS1 UBALD1 UBALD2 UBAP1 UBAP2 UBAP2L UBASH3B UBB UBC UBE2A UBE2B UBE2C UBE2D1 UBE2D2 UBE2D3
UBE2D4 UBE2E1 UBE2E2 UBE2E2-DT UBE2E3 UBE2F UBE2F-SCLY UBE2G1 UBE2G2 UBE2H UBE2I UBE2J2 UBE2K UBE2L3 UBE2L5 UBE2M UBE2N UBE2O UBE2Q1 UBE2Q2 UBE2Q2P1 UBE2R2 UBE2S UBE2T UBE2V1
UBE2V2 UBE2W UBE2Z UBE3A UBE3B UBE3C UBE3D UBE4A UBE4B UBFD1 UBIAD1 UBL5 UBL7 UBL7-DT UBLCP1 UBN1 UBN2 UBOX5 UBP1 UBQLN1 UBQLN1-AS1 UBQLN2 UBQLN4 UBR1 UBR3
UBR4 UBR5 UBR7 UBTD1 UBTD2 UBTF UBXN1 UBXN11 UBXN2A UBXN4 UBXN6 UBXN7 UBXN8 UCHL1 UCHL1-DT UCHL3 UCHL5 UCK1 UCKL1 UCP2 UEVLD UFC1 UFD1 UFD1-AS1 UFL1
UFM1 UFSP2 UGCG UGDH UGDH-AS1 UGGT1 UGGT2 UGP2 UGT1A1 UHMK1 UHRF2 UIMC1 ULBP1 ULBP2 ULBP3 ULK1 ULK3 ULK4 UMAD1 UMPS UNC119 UNC119B UNC13B UNC13D UNC45A
UNC50 UNC5CL UNC93B1 UNG UNK UNKL-AS1 UPF1 UPF2 UPF3A UPF3B UPK2 UPP1 UPP2 UPRT UQCC1 UQCC2 UQCC4 UQCC5 UQCC6 UQCR10 UQCR11 UQCRB UQCRB-AS1 UQCRBP2 UQCRC1
UQCRC2 UQCRFS1-DT UQCRH UQCRQ URB1 URB2 URGCP URGCP-MRPS24 URI1 URM1 UROD UROS USB1 USE1 USF1 USF3 USHBP1 USO1 USP1 USP10 USP11 USP12 USP13 USP14 USP15
USP16 USP18 USP19 USP2 USP2-AS1 USP20 USP21 USP22 USP24 USP25 USP27X USP27X-DT USP28 USP3 USP3-AS1 USP30 USP31 USP32 USP33 USP34 USP34-DT USP35 USP36 USP37 USP38
USP38-DT USP39 USP4 USP40 USP42 USP44 USP45 USP46 USP46-DT USP47 USP48 USP49 USP5 USP51 USP53 USP54 USP6NL USP7 USP7-AS1 USP8 USP9X USPL1 UST UTP11 UTP14A
UTP15 UTP18 UTP20 UTP23 UTP25 UTP3 UTP4 UTP6 UTRN UTS2B UVRAG UVSSA UXS1 UXT UXT-AS1 VAC14 VAMP1 VAMP2 VAMP3 VAMP4 VAMP5 VAMP7 VAMP8 VANGL1 VAPA
VAPB VARS1 VARS2 VASH2 VASN VASP VAT1 Vault-3 VAV2 VAV3 VAV3-AS1 VBP1 VCAN VCF1 VCF2 VCL VCP VCPIP1 VCPKMT VDAC1 VDAC2 VDAC3 VDR VEGFA VEGFB
VEPH1 VEZF1 VEZT VGLL3 VGLL4 VHL VILL VIM VIM-AS1 VIPAS39 VIRMA VIRMA-DT VKORC1 VKORC1L1 VLDLR VMA12 VMA22 VMP1 VNN1 VOPP1 VPREB3 VPS11 VPS13A VPS13B VPS13B-DT
VPS13C VPS16 VPS18 VPS25 VPS26A VPS26B VPS26C VPS28 VPS29 VPS33A VPS33B VPS33B-DT VPS35L VPS36 VPS37A VPS37B VPS37C VPS39 VPS41 VPS45 VPS4A VPS4B VPS50 VPS51 VPS52
VPS53 VPS54 VPS72 VPS8 VPS9D1 VPS9D1-AS1 VRK2 VRK3 VRTN VSIG10 VSIG10L VSIR VTA1 VTCN1 VTI1A VTI1B VTN VTRNA1-1 VTRNA1-2 VTRNA2-1 VWA5A VWA7 VWA8 VWA8-AS1 VWF
WAC WAPL WAPL-DT WARS1 WARS2 WARS2-AS1 WAS WASF1 WASF2 WASF3 WASH3P WASHC2A WASHC2C WASHC2FP WASHC3 WASHC4 WASHC5 WASL WASL-DT WBP1 WBP11 WBP2 WBP2NL WBP4 WDCP
WDFY1 WDFY2 WDFY3 WDFY3-AS2 WDFY4 WDHD1 WDPCP WDR1 WDR11 WDR11-DT WDR12 WDR13 WDR18 WDR19 WDR20 WDR24 WDR25 WDR26 WDR27 WDR3 WDR31 WDR33 WDR35 WDR35-DT WDR36
WDR37 WDR4 WDR41 WDR43 WDR44 WDR45 WDR45B WDR46 WDR47 WDR48 WDR5 WDR53 WDR54 WDR55 WDR59 WDR5B WDR5B-DT WDR6 WDR62 WDR64 WDR7 WDR70 WDR72 WDR73 WDR74
WDR75 WDR77 WDR81 WDR82 WDR83 WDR83OS WDR87 WDR89 WDR90 WDR91 WDR93 WDSUB1 WDTC1 WEE1 WEE2-AS1 WFDC3 WFIKKN1 WFS1 WHAMM WHR1 WHRN WHSC1L2P WIPF2 WIPI1 WIPI2
WIZ WLS WNK1 WNK2 WNK3 WNT10A WNT2B WNT5A WNT9A WRAP53 WRAP73 WRNIP1 WSB1 WSB2 WSCD1 WTAP WTIP WWC1 WWC2 WWC3 WWOX WWP1 WWP1-AS1 WWP2 WWTR1
WWTR1-AS1 XAB2 XBP1 XIAP XIST XKR6 XKR9 XNDC1N XPA XPC XPNPEP1 XPNPEP3 XPO1 XPO4 XPO5 XPO6 XPO7 XPOT XPR1 XRCC1 XRCC2 XRCC3 XRCC4 XRCC5 XRCC6
XRN1 XRN2 XRRA1 XTBD1 XXYLT1 XXYLT1-AS2 XYLB XYLT1 YAE1 YAE1-DT YAF2 YAP1 YAP1-DT YARS1 YARS2 YBEY YBX1 YBX3 YDJC YEATS2 YEATS4 YES1 YIF1A YIF1B YIPF1
YIPF2 YIPF3 YIPF4 YIPF5 YIPF6 YIPF7 YJU2 YJU2B YKT6 YLPM1 YME1L1 YOD1 YPEL1 YPEL2 YPEL3 YPEL3-DT YPEL4 YPEL5 YPEL5P2 YRDC YTHDC1 YTHDC2 YTHDF1 YTHDF2 YTHDF3
YWHAB YWHAE YWHAG YWHAH YWHAQ YWHAZ YY1 YY1AP1 Y_RNA Z69666.1 Z82244.2 Z93241.1 Z93930.2 Z93930.3 Z94721.1 Z95114.4 Z98749.1 Z98752.4 Z99572.1 Z99774.1 ZACN ZAP70 ZAR1L ZBED11 ZBED3
ZBED3-AS1 ZBED4 ZBED5 ZBED5-AS1 ZBED6 ZBED8 ZBED8L ZBTB1 ZBTB10 ZBTB11-AS1 ZBTB12 ZBTB14 ZBTB17 ZBTB18 ZBTB20 ZBTB21 ZBTB22 ZBTB25 ZBTB26 ZBTB3 ZBTB32 ZBTB34 ZBTB35 ZBTB37 ZBTB38
ZBTB4 ZBTB40 ZBTB41 ZBTB42 ZBTB43 ZBTB44 ZBTB44-DT ZBTB45 ZBTB47 ZBTB48 ZBTB49 ZBTB5 ZBTB6 ZBTB7A ZBTB7B ZBTB8A ZBTB9 ZC2HC1A ZC2HC1C ZC3H10 ZC3H11A ZC3H12A ZC3H12C ZC3H13 ZC3H14
ZC3H15 ZC3H18 ZC3H3 ZC3H4 ZC3H6 ZC3H7A ZC3H7B ZC3H8 ZC3HAV1 ZC3HAV1L ZC3HC1 ZC4H2 ZCCHC10 ZCCHC14 ZCCHC17 ZCCHC18 ZCCHC2 ZCCHC24 ZCCHC4 ZCCHC7 ZCCHC8 ZCCHC9 ZCRB1 ZCWPW1 ZCWPW2
ZDBF2 ZDHHC12 ZDHHC13 ZDHHC14 ZDHHC16 ZDHHC17 ZDHHC18 ZDHHC2 ZDHHC20 ZDHHC21 ZDHHC24 ZDHHC3 ZDHHC4 ZDHHC5 ZDHHC6 ZDHHC7 ZDHHC8 ZDHHC9 ZEB1 ZEB1-AS1 ZEB2 ZEB2-AS1 ZER1 ZFAND1 ZFAND2A
ZFAND2A-DT ZFAND2B ZFAND3 ZFAND3-DT ZFAND4 ZFAND5 ZFAND6 ZFAS1 ZFAT ZFC3H1 ZFHX2 ZFHX3 ZFHX3-AS1 ZFP1 ZFP14 ZFP2 ZFP28 ZFP28-DT ZFP3 ZFP3-DT ZFP30 ZFP36 ZFP36L1 ZFP36L2 ZFP37
ZFP41 ZFP62 ZFP64 ZFP69 ZFP69B ZFP82 ZFP90 ZFP91 ZFPL1 ZFPM1 ZFPM2 ZFR ZFTA ZFTRAF1 ZFX ZFX-AS1 ZFYVE1 ZFYVE16 ZFYVE19 ZFYVE21 ZFYVE26 ZFYVE27 ZGPAT ZGRF1 ZHX1
ZHX1-C8orf76 ZHX2 ZHX3 ZIK1 ZKSCAN1 ZKSCAN2 ZKSCAN2-DT ZKSCAN3 ZKSCAN4 ZKSCAN5 ZKSCAN7 ZKSCAN8 ZMAT1 ZMAT2 ZMAT3 ZMAT5 ZMIZ1 ZMIZ1-AS1 ZMIZ2 ZMPSTE24 ZMYM1 ZMYM2 ZMYM3 ZMYM4 ZMYM5
ZMYM6 ZMYND10 ZMYND11 ZMYND12 ZMYND8 ZNF10 ZNF100 ZNF101 ZNF106 ZNF107 ZNF112 ZNF114 ZNF12 ZNF121 ZNF132 ZNF133 ZNF134 ZNF136 ZNF138 ZNF14 ZNF140 ZNF141 ZNF142 ZNF143 ZNF143-AS1
ZNF146 ZNF148 ZNF155 ZNF16 ZNF160 ZNF165 ZNF169 ZNF17 ZNF174 ZNF175 ZNF18 ZNF180 ZNF181 ZNF182 ZNF184 ZNF185 ZNF189 ZNF19 ZNF195 ZNF2 ZNF20 ZNF200 ZNF202 ZNF205 ZNF207
ZNF211 ZNF212 ZNF213 ZNF213-AS1 ZNF214 ZNF217 ZNF219 ZNF22-AS1 ZNF221 ZNF222 ZNF223 ZNF224 ZNF226 ZNF227 ZNF229 ZNF23 ZNF230 ZNF230-DT ZNF232 ZNF232-AS1 ZNF233 ZNF234 ZNF235 ZNF236 ZNF236-DT
ZNF24 ZNF248 ZNF25 ZNF25-DT ZNF250 ZNF251 ZNF252P ZNF253 ZNF254 ZNF256 ZNF257 ZNF26 ZNF260 ZNF263 ZNF264 ZNF266 ZNF267 ZNF268 ZNF271P ZNF273 ZNF274 ZNF276 ZNF277 ZNF28 ZNF280C
ZNF280D ZNF281 ZNF282 ZNF283 ZNF284 ZNF286A ZNF286B ZNF287 ZNF292 ZNF295-AS1 ZNF3 ZNF30 ZNF300 ZNF300P1 ZNF302 ZNF304 ZNF311 ZNF316 ZNF317 ZNF318 ZNF319 ZNF320 ZNF321P ZNF322 ZNF324
ZNF324B ZNF326 ZNF329 ZNF331 ZNF335 ZNF337 ZNF337-AS1 ZNF33A ZNF33B ZNF34 ZNF341-AS1 ZNF343 ZNF345 ZNF346 ZNF347 ZNF35 ZNF350 ZNF354A ZNF354B ZNF354C ZNF358 ZNF362 ZNF365 ZNF366 ZNF367
ZNF37A ZNF37BP ZNF382 ZNF383 ZNF384 ZNF385A ZNF391 ZNF394 ZNF395 ZNF397 ZNF398 ZNF408 ZNF41 ZNF410 ZNF414 ZNF417 ZNF418 ZNF419 ZNF420 ZNF425 ZNF426 ZNF426-DT ZNF428 ZNF429 ZNF43
ZNF430 ZNF431 ZNF432 ZNF433 ZNF433-AS1 ZNF436 ZNF436-AS1 ZNF438 ZNF439 ZNF44 ZNF440 ZNF441 ZNF442 ZNF443 ZNF444 ZNF446 ZNF449 ZNF45 ZNF451 ZNF454 ZNF460 ZNF460-AS1 ZNF461 ZNF468 ZNF470
ZNF470-DT ZNF473 ZNF48 ZNF480 ZNF484 ZNF485 ZNF486 ZNF490 ZNF491 ZNF493 ZNF496 ZNF500 ZNF501 ZNF502 ZNF503 ZNF503-AS1 ZNF503-AS2 ZNF506 ZNF507 ZNF510 ZNF511 ZNF511-PRAP1 ZNF512 ZNF512B ZNF513
ZNF514 ZNF516 ZNF516-AS1 ZNF517 ZNF518A ZNF519 ZNF521 ZNF524 ZNF525 ZNF526 ZNF527 ZNF528 ZNF528-AS1 ZNF529 ZNF529-AS1 ZNF532 ZNF540 ZNF542P ZNF543 ZNF544 ZNF546 ZNF547 ZNF548 ZNF549 ZNF550
ZNF551 ZNF552 ZNF554 ZNF555 ZNF557 ZNF559 ZNF559-ZNF177 ZNF561 ZNF561-AS1 ZNF562 ZNF563 ZNF564 ZNF565 ZNF566 ZNF566-AS1 ZNF567 ZNF568 ZNF569 ZNF57 ZNF570 ZNF571 ZNF571-AS1 ZNF572 ZNF573 ZNF574
ZNF575 ZNF576 ZNF577 ZNF579 ZNF580 ZNF581 ZNF583 ZNF584 ZNF585A ZNF585B ZNF586 ZNF587 ZNF587B ZNF589 ZNF592 ZNF593 ZNF594-DT ZNF596 ZNF597 ZNF598 ZNF599 ZNF600 ZNF605 ZNF606 ZNF606-AS1
ZNF607 ZNF608 ZNF609 ZNF610 ZNF611 ZNF613 ZNF614 ZNF615 ZNF616 ZNF619 ZNF620 ZNF621 ZNF622 ZNF623 ZNF625 ZNF626 ZNF627 ZNF629 ZNF630 ZNF638 ZNF639 ZNF641 ZNF644 ZNF646 ZNF649
ZNF649-AS1 ZNF652 ZNF653 ZNF654 ZNF655 ZNF658 ZNF66 ZNF660 ZNF664 ZNF667 ZNF667-AS1 ZNF668 ZNF669 ZNF670 ZNF670-ZNF695 ZNF671 ZNF672 ZNF674 ZNF674-AS1 ZNF675 ZNF677 ZNF680 ZNF681 ZNF682 ZNF684
ZNF687 ZNF687-AS1 ZNF688 ZNF689 ZNF69 ZNF691 ZNF691-DT ZNF692 ZNF692-DT ZNF695 ZNF697 ZNF699 ZNF7 ZNF70 ZNF700 ZNF701 ZNF702P ZNF703 ZNF704 ZNF705A ZNF706 ZNF708 ZNF709 ZNF71 ZNF710
ZNF713 ZNF714 ZNF717 ZNF718 ZNF721 ZNF724 ZNF727 ZNF736 ZNF737 ZNF738 ZNF74 ZNF740 ZNF747 ZNF747-DT ZNF749 ZNF75D ZNF76 ZNF761 ZNF763 ZNF764 ZNF765 ZNF766 ZNF767P ZNF768 ZNF77
ZNF770 ZNF771 ZNF772 ZNF773 ZNF774 ZNF775 ZNF776 ZNF777 ZNF778 ZNF778-DT ZNF780A ZNF781 ZNF782 ZNF783 ZNF784 ZNF785 ZNF786 ZNF787 ZNF789 ZNF79 ZNF790 ZNF790-AS1 ZNF791 ZNF792 ZNF799
ZNF8 ZNF8-DT ZNF8-ERVK3-1 ZNF800 ZNF804A ZNF805 ZNF808 ZNF81 ZNF813 ZNF814 ZNF816 ZNF816-ZNF321P ZNF818P ZNF821 ZNF823 ZNF827 ZNF829 ZNF83 ZNF830 ZNF831 ZNF836 ZNF837 ZNF839 ZNF84 ZNF84-DT
ZNF841 ZNF843 ZNF844 ZNF845 ZNF85 ZNF850 ZNF850-DT ZNF852 ZNF860 ZNF865 ZNF875 ZNF876P ZNF878 ZNF879 ZNF880 ZNF891 ZNF892 ZNF91 ZNF92 ZNF93 ZNFX1 ZNG1E ZNHIT1 ZNHIT2 ZNHIT3
ZNHIT6 ZNRD2 ZNRF2 ZNRF3-AS1 ZP1 ZP3 ZPR1 ZRANB2 ZRANB2-DT ZRANB3 ZRSR2 ZSCAN12 ZSCAN16 ZSCAN16-AS1 ZSCAN18 ZSCAN2 ZSCAN20 ZSCAN21 ZSCAN22 ZSCAN23 ZSCAN25 ZSCAN26 ZSCAN29 ZSCAN30 ZSCAN31
ZSCAN32 ZSCAN5A ZSCAN5A-AS1 ZSCAN9 ZSWIM1 ZSWIM2 ZSWIM3 ZSWIM4 ZSWIM6 ZSWIM7 ZSWIM8 ZSWIM9 ZUP1 ZW10 ZWILCH ZWINT ZXDC ZYG11B ZYX ZZEF1 ZZZ3
